Orthostatic syncope
Homo sapiens, Human Phenotype Ontology gene annotations

Syncope following a quick change in position from lying down to standing.

Identifier: HP:0012670
Parent terms: is a Syncope

Genes with this phenotype in their diseases (2):
- COQ2 (coenzyme Q2, polyprenyltransferase): Multiple system atrophy, cerebellar type (ORPHA:227510, frequent); Multiple system atrophy, parkinsonian type (ORPHA:98933, frequent)
- DBH (dopamine beta-hydroxylase): Dopamine beta-hydroxylase deficiency (ORPHA:230, occasional)
